Tumor Initiation
Homo sapiens, Enrichr library DisGeNET

Set type: genes associated with a disease
Resource: https://www.disgenet.org

Genes (233):
ABCB1, ABCB5, ACP3, AGER, AHR, AHSA1, AIMP2, AKT1, ALK, ALKBH5, AR, ARID3B, ARR3, ATM, BARD1, BCL2, BCL2L1, BLM, BMAL1, BMI1, BMP2, BRAF, BRCA1, CA9, CASR,
CAV1, CCND1, CCNDBP1, CD24, CD44, CD47, CD74, CDH1, CEBPA, CHI3L1, CNTN1, CRK, CTSB, CXADR, CXADRP1, CYP17A1, CYP19A1, CYP1A1, CYP1B1, DACH1, DCN, DDR1, DEK, DICER1, E2F4,
EGF, EGFR, ELP3, EPCAM, EPHA1, EPHA2, EPHB2, ERBB2, ERBB3, ERG, ERRFI1, ETS1, F3, FGF4, FN1, FOXC2, FOXM1, FOXO3, FOXP3, FZD7, GABPA, GATA3, GLI1, GLI2, GNL3,
GRAP2, HGF, HIF1A, HK2, HMGA1, HMGA2, HMGB1, HMGB1P5, HMOX1, HOTAIR, HPSE, HSF1, IDH1, IGF1, IGF1R, IKBKE, IMP3, IRS1, IRS2, ITGA6, ITGB3, KAT6B, KCNMA1, KDR, KLF4,
KLRC4-KLRK1, KLRK1, KMT2A, KRAS, LDHA, LEPQTL1, LGR5, LIMD1, MAPK1, MAPK14, MAPK3, MDM2, MELK, MET, MGMT, MIR141, MIR143, MIR155, MIR188, MIR203A, MIR205, MIR206, MIR21, MIR210, MIR29A,
MIR335, MIR424, MIR592, MIR99A, MLF2, MMP1, MMP10, MMP3, MMP7, MOK, MRPS30, MT-CO2, MUC1, MVP, MYC, MYCN, NACC1, NANOG, NANOGP8, NCAM1, NCOA1, NFE2L2, NFKB1, NFKBIA, NKX3-1,
NME1-NME2, NME2, NOTCH1, NR1I2, NR1I3, NRG1, NTRK1, ODC1, PBRM1, PCNA, PGR, PIK3CA, PIK3CB, PIK3CD, PIK3CG, PLK1, POLDIP2, POU5F1, PRKAR1A, PRKCA, PROM1, PSD4, PTEN, PTGS2, PTK6,
RAB25, RAC1, RAD51, RAD51B, RASA1, RGS6, RNF19A, RNF41, RPL36A, RPL39, RPS6KA3, SART1, SCN1A, SDC1, SDHB, SIM2, SIRT1, SIX1, SIX2, SLC16A3, SLC16A4, SLC27A3, SMAD4, SMARCA4, SNAI1,
SNAI2, SOAT1, SOD2, SOX2, SOX2-OT, SOX4, SOX9, SPARC, SPG7, SPRED1, SRSF3, ST8SIA1, STAT3, STAT5A, TCHP, TERF1, TFF1, TGFA, TGFB1, TGM2, TIAM1, TKTL1, TNF, TP53, TPO,
TRIM13, TWIST1, VCAN, VEGFA, VHL, WNT1, XAF1, YBX1
